# adenylate cyclase-modulating G protein-coupled receptor signaling pathway

Organism: Macaca mulatta
Source: Gene Ontology annotations
Aspect: biological process
Evidence codes: IBA biological aspect of ancestor; IEA electronic annotation; ISS sequence or structural similarity

A G protein-coupled receptor signaling pathway in which the signal is transmitted via the activation or inhibition of adenylyl cyclase activity and a subsequent change in the intracellular concentration of cyclic AMP (cAMP).

Genes annotated directly (3):
- GNAI1 (G protein subunit alpha i1): involved in, IEA; IBA
- CNR1 (cannabinoid receptor 1): involved in, IEA; ISS
- PTGER4 (prostaglandin E receptor 4): involved in, IEA; ISS

Genes annotated directly: involved in, IBA (14):
- ADCYAP1R1 (ADCYAP receptor type I)
- CRHR2 (corticotropin releasing hormone receptor 2)
- GCG (glucagon)
- GIPR (gastric inhibitory polypeptide receptor)
- GLP2R (glucagon like peptide 2 receptor)
- GNA11 (G protein subunit alpha 11)
- GNA12 (G protein subunit alpha 12)
- GNA14 (G protein subunit alpha 14)
- GNA15 (G protein subunit alpha 15)
- HTR6 (5-hydroxytryptamine receptor 6)
- PTH2R (parathyroid hormone 2 receptor)
- SCTR (secretin receptor)
- VIPR1 (vasoactive intestinal peptide receptor 1)
- VIPR2 (vasoactive intestinal peptide receptor 2)

Genes annotated directly: involved in, IEA (13):
ADGRG6 NADSYN1 GCGR GNAO1 MRGPRG GPR171 GNAI2 MRGPRD DRD3 GPR88 PTH1R CALCR RAPGEF2

Genes annotated directly: involved in, IBA; IEA (5):
- GNAT1 (G protein subunit alpha transducin 1)
- GNAT2 (G protein subunit alpha transducin 2)
- GNAZ (G protein subunit alpha z)
- GNAT3 (G protein subunit alpha transducin 3)
- GNAI3 (G protein subunit alpha i3)

Further genes annotated to more specific terms (191):
A0A1I7Q488, A0A5F7ZV16, A0A5F7ZY49, ABCA1, ADCY1, ADCY2, ADCY3, ADCY4, ADCY5, ADCY6, ADCY7, ADCY8, ADCY9, ADCYAP1, ADGRD1, ADGRF1, ADGRF3, ADGRF4, ADGRF5, ADGRG2, ADGRG3, ADGRG4, ADGRG5, ADISSP, ADM,
ADM2, ADM5, ADORA2B, ADRA1A, ADRA1B, ADRA1D, ADRA2A, ADRA2B, ADRA2C, ADRB1, ADRB2, ADRB3, AKAP12, AKAP5, APLNR, AVPR2, C3AR1, C5AR1, CALCA, CALCB, CALCRL, CASR, CHRM1, CHRM2, CHRM3,
CHRM4, CHRM5, CNR2, CRHR1, CXCL10, CXCL11, CXCR4, DGKQ, DRD1, DRD2, DRD4, DRD5, FFAR4, FLNA, FPR2, FSHR, GABBR1, GABBR2, GAL, GHRH, GHRHR, GIP, GLP1R, GNAL, GNAQ,
GPBAR1, GPER1, GPHA2, GPHB5, GPR101, GPR119, GPR12, GPR146, GPR157, GPR161, GPR176, GPR26, GPR3, GPR35, GPR37, GPR37L1, GPR4, GPR6, GPR61, GPR62, GPR65, GPR68, GPR78, GRM1, GRM2,
GRM3, GRM4, GRM5, GRM6, GRM7, GRM8, H9H2Q7, HCAR1, HRH3, HRH4, HTR1A, HTR1B, HTR1D, HTR1E, HTR1F, HTR4, HTR5A, HTR7, INSL3, LGR6, LHCGR, LOC114675571, LOC114675602, LOC694289, LOC721403,
LPAR1, LPAR2, LPAR3, MC1R, MC3R, MC4R, MC5R, MCHR1, MRGPRX1, MRGPRX2, MTNR1A, NMUR1, NMUR2, NPY1R, NPY2R, OPN3, OPN4, OPRK1, OPRL1, OPRM1, OR4M1, OR51E2, OXER1, OXTR, P2RY12,
PALM, PF4, PRKACA, PRKACB, PRKACG, PRKAR1A, PRKAR1B, PRKAR2A, PRKAR2B, PRKX, PSAP, PSAPL1, PTGER1, PTGER2, PTGER3, PTGFR, PTGIR, PTH, PTHLH, RAMP1, RAMP2, RAMP3, RAP1A, RAP1B, RXFP1,
RXFP2, S1PR1, S1PR2, S1PR3, S1PR5, SCT, SMO, TAAR1, TAAR5, TACR1, TBXA2R, TMEM116, TRH, TSHR, UCN2, VIP

Identifier: GO:0007188
Synonyms: adenylate cyclase-modulating GPCR signaling pathway; G protein signaling, coupled to cAMP nucleotide second messenger; G protein signaling, coupled to cyclic AMP nucleotide second messenger; G protein signalling, coupled to cAMP nucleotide second messenger; G protein signalling, coupled to cyclic AMP nucleotide second messenger; G-protein signaling, coupled to cAMP nucleotide second messenger
Parent terms: is a G protein-coupled receptor signaling pathway
Child terms with annotated genes: adenylate cyclase-activating G protein-coupled receptor signaling pathway (144); adenylate cyclase-inhibiting G protein-coupled receptor signaling pathway (78)
